Organism: Rattus norvegicus
Source: Rat Genome Database disease ontology annotations
Evidence codes: IEP expression pattern; ISO sequence orthology

Genes annotated directly (53):
- Ahsg (alpha-2-HS-glycoprotein): ISO from CTD PMID:16177000
- Alpl (alkaline phosphatase, biomineralization associated): ISO from CTD PMID:21193197
- Bglap (bone gamma-carboxyglutamate protein): ISO PMID:18422975; ISO PMID:20197689; ISO from CTD PMID:21335463
- Bmp2 (bone morphogenetic protein 2): ISO from CTD PMID:30963258
- Bmp4 (bone morphogenetic protein 4): ISO PMID:18422975
- C6 (complement C6): ISO from CTD PMID:21335463
- Casp3 (caspase 3): ISO from CTD PMID:21335463
- Ccl2 (C-C motif chemokine ligand 2): ISO from CTD PMID:21193197
- Ccl6 (C-C motif chemokine ligand 6): ISO from CTD PMID:21335463
- Col18a1 (collagen type XVIII alpha 1 chain): ISO from CTD PMID:21335463
- Col1a1 (collagen type I alpha 1 chain): ISO from CTD PMID:21335463
- Ctc1 (CST telomere replication complex component 1): ISO from CTD PMID:22267198
- Ctnnb1 (catenin beta 1): ISO PMID:18422975
- Dmd (dystrophin): ISO from CTD PMID:18340010
- Epo (erythropoietin): ISO from CTD PMID:12148126
- Erbb2 (erb-b2 receptor tyrosine kinase 2): ISO PMID:18256879
- Fcgr1a (Fc gamma receptor 1A): ISO from CTD PMID:21335463
- Fgf23 (fibroblast growth factor 23): ISO from CTD PMID:17710231
- Galnt3 (polypeptide N-acetylgalactosaminyltransferase 3): ISO from CTD PMID:17710231
- Gpx1 (glutathione peroxidase 1): susceptibility, ISO PMID:17825092
- Il18 (interleukin 18): ISO from CTD PMID:21335463
- Il1b (interleukin 1 beta): ISO from CTD PMID:21335463
- Itgb1 (integrin subunit beta 1): ISO from CTD PMID:18340010
- Itgb2 (integrin subunit beta 2): ISO from CTD PMID:21335463
- Jak2 (Janus kinase 2): ISO from CTD PMID:21335463
- Kl (Klotho): ISO from CTD PMID:17710231
- Lcn2 (lipocalin 2): ISO from CTD PMID:21335463
- Lsp1 (lymphocyte-specific protein 1): ISO from CTD PMID:21335463
- Ly86 (lymphocyte antigen 86): ISO from CTD PMID:21335463
- Mgp (matrix Gla protein): ISO PMID:15045141
- Mmp2 (matrix metallopeptidase 2): ISO from CTD PMID:15545515
- Mmp9 (matrix metallopeptidase 9): ISO from CTD PMID:15545515
- Notch1 (notch receptor 1): ISO from CTD PMID:22110751
- Nr1i2 (nuclear receptor subfamily 1, group I, member 2): ISO from CTD PMID:30963258
- Pdgfb (platelet derived growth factor subunit B): ISO from CTD PMID:25938945
- Pdgfrb (platelet derived growth factor receptor beta): ISO from CTD PMID:25938945
- Pomc (proopiomelanocortin): ISO from CTD PMID:6143199
- Ptpn6 (protein tyrosine phosphatase, non-receptor type 6): ISO from CTD PMID:21335463
- Pycard (PYD and CARD domain containing): ISO from CTD PMID:21335463
- Ripk3 (receptor-interacting serine-threonine kinase 3): ISO from CTD PMID:21335463
- Slc12a1 (solute carrier family 12 member 1): ISO from ClinVar PMID:19096086
- Slc20a2 (solute carrier family 20 member 2): ISO from CTD PMID:25938945
- Slc22a6 (solute carrier family 22 member 6): ISO from CTD PMID:12803500
- Snai2 (snail family transcriptional repressor 2): ISO from CTD PMID:29358327
- Sparc (secreted protein acidic and cysteine rich): ISO PMID:18422975
- Spn (sialophorin): ISO from CTD PMID:21335463
- Spp1 (secreted phosphoprotein 1): IEP PMID:18390899; ISO PMID:18422975; ISO from CTD PMID:21193197
- Tgfb1 (transforming growth factor, beta 1): ISO from CTD PMID:24142982
- Timp1 (TIMP metallopeptidase inhibitor 1): ISO from CTD PMID:21335463
- Timp2 (TIMP metallopeptidase inhibitor 2): ISO from CTD PMID:24142982
- Tnf (tumor necrosis factor): ISO from CTD PMID:30963258
- Tp53 (tumor protein p53): ISO from CTD PMID:29358327
- Xpr1 (xenotropic and polytropic retrovirus receptor 1): ISO from CTD PMID:25938945

Further genes annotated to more specific terms (117):
Atp1a3, Polg2, Usp18, Sall1, Brd4, Gsn, Atrip, Ocrl, Slc34a3, Cacna1d, Pik3r1, Grp, Pth, Fam20a, Atp5f1d, Cyp24a1, Ocln, Trappc12, Fam20c, Lbr, Farsb, Polr3b, Lsm11, Igf1r, Dok7,
Abcc6, Smarca4, Tnfrsf11b, Gpx3, Mir155, Mir133b, Slc34a2, Wdr45, Trex1, Mthfr, Farsa, Duox2, Ifih1, Il6, Samhd1, Hspd1, Rig1, Gata3, Tagln, Pkd1, Rrp12, Clcn5, Sod2, Csrp3, Cd40lg,
Rnaseh2b, Stat2, Vkorc1, Slc34a1, Kcnj1, Cmpk2, Klhl7, Sod1, Smad6, Naa60, Trmu, Agt, Cd40, Phactr1, Snord118, Zbtb20, Agxt, Nt5e, Enpp1, Spink1, Kcnq4, Hoga1, Tbce, Fbn1, Jam2,
Myorg, Slc29a1, Piga, Cenpc, Slc20a1, Spop, Rnaseh2c, Pla2g7, Ammecr1, Cldn16, Runx2, Insr, Samd9, Kmt2a, Ptpn1, Rnaseh2a, Slc4a1, Cldn19, Pot1, Acta2, Adnp, Slc26a1, Mpv17, Slc3a1, Atp6v0a4,
Neurog3, Stn1, Cacna1a, Ppfibp1, Jam3, Adar, Dll1, Nexmif, Meis2, Ager, Ptgs2, Isg15, Phex, Nsd2, Dll4, Tbx20, Akt1

Disease: calcinosis
A calcium metabolism disease that is the result of the formation of calcium deposits in any soft tissue.
Identifier: DOID:182
Synonyms: calcinoses; Microcalcification; Microcalcifications; Microcalcinoses; Microcalcinosis; pathologically calcified structure
Parent terms: is a calcium metabolism disease
Child terms with annotated genes: CREST syndrome (2); basal ganglia calcification (28); normophosphatemic familial tumoral calcinosis (1); hyperphosphatemic familial tumoral calcinosis (3); hereditary arterial and articular multiple calcification syndrome (15); Greenberg dysplasia (1); pulmonary alveolar microlithiasis (1); nephrocalcinosis (41); diffuse idiopathic skeletal hyperostosis (1); Raine Syndrome (1); Cole Disease (1); Tropical Calcific Pancreatitis (1); Primrose Syndrome (2); Rajab Interstitial Lung Disease with Brain Calcifications (3); Pseudo-TORCH Syndrome (3); Hemorrhagic Destruction of the Brain, Subependymal Calcification, and Cataracts (1); Keutel Syndrome (1); Cerebroretinal Microangiopathy with Calcifications and Cysts (3); Labrune Syndrome (1); Calcification of Aortic Valve (15); Vascular Calcification (29); Neurodevelopmental Disorder with Seizures, Microcephaly, and Brain Abnormalities (1); Medial Coronary Sclerosis of Infancy (1)
